Organism: Homo sapiens
Source: Harmonizome
Sets of proteins targeted by drugs by data aggregation

## [11C]GLYSAR
Genes: SLC15A2, SLC15A1

## PASIREOTIDE DIASPARTATE
Genes: SSTR1, SSTR3, SSTR5, SSTR2

## COMPOUND 27 [PMID: 20346665]
Genes: GRM1

## COMPOUND 24 [PMID: 16451050]
Genes: OPRL1

## RTI-336
Genes: SLC6A3

## PX-102
Genes: NR1H4

## CARBOCYCLIC THROMBOXANE A2
Genes: TBXA2R

## BIRT 377
Genes: ITGAL

## COMPOUND 35 [PMID: 19191557]
Genes: FDFT1

## PRALATREXATE
Genes: RFC1, DHFR, PDF

## BMS-830216
Genes: MCHR1

## L-ΒΓ-MEATP
Genes: P2RX1

## GERANYL BIPHOSPHONATE
Genes: FDPS

## ELSAMITRUCIN
Genes: MYC, TOP2A

## UNDECANOIC ACID
A straight-chain, eleven-carbon saturated medium-chain fatty acid found in body fluids; the most fungitoxic of the C7:0 - C18:0 fatty acid series. (Chemical Entities of Biological Interest Ontology, CHEBI_32368)
Genes: GPR84

## TAPENTADOL
Genes: NPIPB8, SULT1A3, OPRM1, SLC6A2

## TRAVOPROST
Genes: PTGFR

## MEDI0680
Genes: PDCD1

## ATTENUATED CORYNEBACTERIUM PARVUM
Genes: FLG, CD9

## SULFAMETHOXAZOLE
An isoxazole (1,2-oxazole) compound having a methyl substituent at the 5-position and a 4-aminobenzenesulfonamido group at the 3-position. (Chemical Entities of Biological Interest Ontology, CHEBI_9332)
Genes: GCLC, G6PD, HLA-B

## IPRATROPIUM CATION
Genes: CHRM2, CHRM1, CHRM3, CHRM5, CHRM4

## COMPOUND 16M [PMID: 19931453]
Genes: GRM5

## TAK-285
Genes: ERBB2, EGFR

## ETIOCHOLANOLONE
Genes: CYP1A2

## F16SIP 131I
Genes: TNC

## MS-1819
Genes: PNLIP

## BMS-188797
Genes: TUB

## ESTROGEN
Genes: ESR2, ESR1

## CALMODULIN
Genes: MYLK2, MYLK, PDE1B, PDE1C, PDE1A

## COMPOUND 10 [PMID: 39952925]
Genes: TBXT


Collection: DGIdb Drug Targets 2026
